GO term: coenzyme A transmembrane transporter activity
Species: Bos taurus
Database: Gene Ontology annotations
Description: Enables the transfer of coenzyme A from one side of a membrane to the other. Coenzyme A, 3'-phosphoadenosine-(5')diphospho(4')pantatheine, is an acyl carrier in many acylation and acyl-transfer reactions in which the intermediate is a thiol ester.
Identifier: GO:0015228
Parent terms: is a organophosphate ester transmembrane transporter activity; is a nucleobase-containing compound transmembrane transporter activity; is a sulfur compound transmembrane transporter activity
Aspect: molecular function
Evidence codes: IBA biological aspect of ancestor; IEA electronic annotation; ISS sequence or structural similarity

Genes annotated directly (2):
- SLC25A16 (solute carrier family 25 member 16): enables, ISS; IBA
- SLC25A42 (solute carrier family 25 member 42): enables, IEA
